# AHDC1 (AT-hook DNA binding motif containing 1)

Organism: Homo sapiens
Source: ChEA3 tissue library, skin
Content: genes co-expressed with the factor in samples of this tissue

Co-expressed genes (300):
ACAP3, MAP3K6, TBC1D17, TNK2, ULK1, TRPM4, SEPTIN5, SKI, NFIC, KIFC2, SH3GLB2, PLEKHN1, TNRC18, TOM1L2, KMT2B, RXRA, NCOR2, RAPGEFL1, CIC, MINK1, RABEP2, STAT6, LDB1, ANO8, PLEKHG5,
MARK2, ESPN, DNM2, CC2D1A, ZMIZ2, MAPKBP1, PKD1, CNOT12, PPP1R13L, CDC42BPG, D2HGDH, ANO9, FAM193B, KDM4B, ZNF316, RAB40C, ZNF865, TMEM259, MBD6, EPHB6, YPEL3, LTBP4, CCDC120, WDTC1, DPP9,
FGFR3, CEP170B, FBRS, MAPRE3, ARHGAP23, EVPL, EIF4BP9, REXO1, SIN3B, CYCSP35, CTAGE7P, POU2F3, LTB4R, BRD1, MIB2, PTPN23, RP11-334E6.2, ANAPC2, ZSWIM8, CASZ1, PLEKHH3, AC073055.2, ZER1, MYO18A, MEF2D,
FGF18, PPFIA3, RP11-43P5.1, PKD1P1, PKD1P6, CDC42BPB, PNPLA2, HOOK2, MYOG, TLE5, CLASRP, TNFRSF25, OR8B5P, GPC1, FOXN1, RARG, STK33P1, PNPLA7, PLXNB2, HDAC10, PLA2G4F, VIPR1, CDHR1, ZBTB7B, BCL9L,
RALGDS, CAMSAP3, SACK1G, OSBPL5, HS3ST6, ATG16L2, DLGAP4, RP11-5A19.5, NPEPL1, EPN2, CCNL1, ATG9B, RP1-292B18.1, DOCK6, RP11-113I24.1, PKP1, SDC3, RP11-1212A22.1, FHIP2B, PIEZO1, ULK3, ZPLD1, NOTCH3, ZNF385A, MAP2K7,
HDAC5, GPR85, TBC1D10A, EFS, DGCR2, TMEM184A, VAMP2, FZR1, ZBTB7A, ARHGEF10L, ARHGEF4, PER1, DAB2IP, POLR2A, WASH6P, RP11-93O17.2, PRKD2, SUN2, CYP4F12, BICDL2, MAPK7, UBTFL9, RAI1, HINT3, GIGYF1,
ATN1, PDGFA, SLITRK1, JMJD7-PLA2G4B, NISCH, NUMA1, INF2, NGEF, MARK4, SBNO2, FURIN, NPIPB3, PACS1, MEGF6, PHRF1, TBC1D3L, WNT4, EPS8L2, HR, SBF1, LTB4R2, CENPT, GSE1, ABHD17A, CAPN15,
C6orf132, LENG8, RBBP8NL, SH3GL1, ARHGAP40, EVI5L, GNA11, GRK2, CHST5, FBXL16, AP2A1, NBEAL2, EFNA3, MLXIP, SETD1B, CCDC9, CAMTA2, PPP1R9B, SEC16A, FBRSL1, DCUN1D3, KLF4, ZNF512B, SCRIB, TEAD3,
GAS2L1, SRRM2, ABCA2, TOLLIP, AKT2, TBC1D9B, MAEA, ELAVL3, MNMIP1, SPSB3, ENGASE, USF2, DOC2B, CRYBG2, WIZ, SH3PXD2A, RNASEH2B, ITPRIP, RAB11B, SCAMP4, NDST1, NFIX, WASF2, TEPSIN, DVL3,
NHSL3, PPL, EML3, SAMD4B, SPPL2B, ATF6B, BAIAP2, JAG2, SGSM2, TRIM29, PPP1R12C, BCDIN3D, SUPT6H, H6PD, CALCOCO1, MICALL2, CLUH, ZNF491, KDM2A, NPIPA1, MAPK8IP3, CA12, PITPNM2, GET4, UPF1,
SNRNP70, MROH1, HIP1R, ZNF598, EPN1, SRRM3, FAM229A, METRNL, LOC440461, FBXL15, DOT1L, DCST2, ECHDC2, LRP5, IL17RC, MTSS2, IL17RE, FCGR2A, CSNK1D, MLLT1, WNT3, CDRT4, EPHB3, LYNX1, JUP,
CEBPB, MON1B, LAMP1, SREBF1, SRCAP, STIM1, FGF8, MFSD2A, HSF1, NR1D1, RP11-958N24.1, NOP53, RASA4, MED16, AP5Z1, ACTN4, HDAC7, RERE, NXPH4, AKT1S1, LAMA5, MGRN1, RAB12, ZNF710, ANKRD35
